Compound: PD179740
Species: Homo sapiens
Database: Probes & Drugs

Targets (6):
- CYP1A2 (cytochrome P450 family 1 subfamily A member 2): biochemical pActivity 7.75
- PRKDC (protein kinase, DNA-activated, catalytic subunit): cellular pActivity 5.07
- CEL (carboxyl ester lipase): biochemical pActivity 8.49
- CYP1B1 (cytochrome P450 family 1 subfamily B member 1): biochemical pActivity 8.48
- XDH (xanthine dehydrogenase): biochemical pActivity 5.31
- CYP1A1 (cytochrome P450 family 1 subfamily A member 1): biochemical pActivity 7.91
